# D-glutamate oxidase activity

Organism: Rattus norvegicus
Source: Gene Ontology annotations
Aspect: molecular function
Evidence codes: ISO sequence orthology; ISS sequence or structural similarity

Catalysis of the reaction: D-glutamate + H2O + O2 = 2-oxoglutarate + H2O2 + NH4+.

Genes annotated directly (1):
- Ddo (D-aspartate oxidase): enables, ISS; ISO

Identifier: GO:0047821
Parent terms: is a D-amino-acid oxidase activity
